Organism: Arabidopsis thaliana
Source: AGRIS AtRegNet

Confirmed direct targets, PMID 25533953 (1):
REV

Transcription factor: EBP (AT3G16770)
